familial hyperaldosteronism II
Mus musculus, Rat Genome Database disease ontology annotations

A familial hyperaldosteronism characterized by hypertension due to increased aldosterone, often with hypokalemia that has material basis in heterozygous mutation in the CLCN2 gene on chromosome 3q27.

Identifier: DOID:0061249
Synonyms: Familial Hyperaldosteronism, Type II; FH II; HALD2
Parent terms: is a autosomal dominant disease; is a familial hyperaldosteronism
Evidence codes: IAGP association of genotype and phenotype; ISO sequence orthology

Genes annotated directly (2):
- Clcn2 (chloride channel, voltage-sensitive 2): IAGP from MouseDO; ISO from ClinVar PMID:15505175; ISO from CTD PMID:29403011 | susceptibility, ISO from OMIM
- Satb1 (special AT-rich sequence binding protein 1): ISO from ClinVar
